Organism: Schizosaccharomyces pombe
Source: Gene Ontology annotations
Aspect: biological process
Evidence codes: IMP mutant phenotype

Genes annotated directly (1):
- plo1 (Polo kinase Plo1): involved in, IMP PMID:15917811

GO term: positive regulation of cell size
Any process that increases cell size.
Identifier: GO:0045793
Synonyms: up regulation of cell size; up-regulation of cell size; upregulation of cell size
Parent terms: is a regulation of cell size
